PC(18:3(6Z,9Z,12Z)/20:2(11Z,14Z))
Homo sapiens, Harmonizome dataset HMDB Metabolites of Enzymes

Link: http://www.hmdb.ca/metabolites/HMDB08177
Set type: metabolite
Association: protein-metabolite associations by manual literature curation
Measurement: association by literature curation

Genes (77):
ATP10A, CHKA, SCGB1A1, PLSCR2, ATP8B3, PITPNM3, LYPLA2, ARFGAP1, PLCD3, ATP10D, LRAT, PLA2G4B, CLC, ATP11C, PLA2G3, SGMS1, PLSCR5, LPCAT1, ATP8B4, PLD2, ATP8A1, PLA2G2E, PLD1, PITPNM2, MOGAT2,
PCYT1A, PLB1, PEBP1, ATP10B, PEBP4, PLA2G2C, CHPT1, PLA2G12B, PLA2G2A, PLA2G10, PNPLA6, LYPLA1, PLA2G2F, PLA2G15, PLTP, ATP8A2, PCTP, PITPNM1, PITPNA, LPCAT3, PLD6, PLA2G1B, PLA2G2D, ATP11B, APOA5,
PLA2G4E, PLA2G12A, LPCAT2, PEMT, PTDSS1, PLA2G4D, PLSCR4, LCAT, ATP11A, PCYT1B, PLA2G5, ABCB4, PLD3, PLA2G6, BDH1, PLA2G4F, CEPT1, SGMS2, PLSCR1, PITPNB, ATP8B2, PLD4, ATP9A, PLA2G4A, ATP8B1,
PLA2G4C, PLSCR3
